Cell type: Muscle cell, Retina
Species: Mus musculus
Database: CellMarker 2.0
Cell Ontology: CL:0000187
Papers: A transcriptome atlas of the mouse iris at single-cell resolution defines cell types and the genomic response to pupil dilation. eLife 2021 (PMID 34783308)
Tissue: Retina
Condition: normal

Marker genes (1):
- Sox10 (SRY (sex determining region Y)-box 10): experiment (PMID 34783308)
